# KLHL7-related Crisponi/cold-induced sweating-like syndrome

Organism: Homo sapiens
Source: Orphanet rare diseases and associated genes

A rare genetic, multiple congenital anomalies syndrome characterized by several of the typical clinical features of Crisponi Syndrome/cold-induced sweating syndrome such as hyperthermia in the first months of life, dysmorphism, feeding and respiratory difficulties, contraction of oropharyngeal muscles, joint contractures with camptodactyly and early onset retinitis pigmentosa, but lacking cold-induced sweating. In contrast to Crisponi and cold-induced sweating syndromes, intellectual disability is reported.

Associated genes (1):
- KLHL7 (kelch like family member 7): disease-causing germline mutation(s), PMID:29074562

Identifier: ORPHA:603694
Parent terms: is a Cold-induced sweating syndrome-hyperthermia spectrum; is a Recessive KLHL7-related disorder; is a Rare disorder with progressive generalized retinal disorder as a major feature
